Organism: Homo sapiens
Source: miEAA, miRPathDB GO Cellular component mature

microRNAs (2):
hsa-miR-450a-5p, hsa-miR-6514-3p

microRNA set: nuclear exosome (RNase complex)
